Gene set: polyneuropathy
Species: Homo sapiens
Database: Harmonizome dataset DISEASES Text-mining Gene-Disease Association Evidence Scores
Set type: disease
Association: gene-disease associations from automated text-mining of biomedical literature
Measurement: association by text-mining

Genes (387):
TTR, MAG, PNPLA6, PMP22, MPZ, MBTPS2, CST7, GSN, COL6A1, GJB1, CD79A, ABHD12, APCS, FKBP1A, PTPN13, GAN, AKR1B1, PORCN, NFASC, LSR, CD4, EGR2, MFN2, MTMR2, IFNB1,
GDAP1, NGF, INS, ALB, SH2D2A, HMGA2, PSD2, TNF, GLDN, BMP2, SKOR1, CD1E, CFAP126, MBP, SLC12A6, ACHE, POLG, GET1, NDRG1, SACS, TNFRSF1B, DPYSL5, CNTN2, NTF3, IL1B,
BTBD9, PSD4, KLK8, PSD3, IVD, B2M, TMTC1, PHYH, FIG4, ARHGEF10, HSF4, AVPR2, IL6, CAMP, SPG11, MAP2K5, LITAF, VEGFA, IGLJ3, APOA1, ATXN3, PSD, KIF5A, DHH, PARP14,
CHST1, POMC, ARSA, PIK3R5, GALC, CNTNAP1, MARCHF6, IFNA1, B3GAT1, OSGIN2, TYMP, CD86, GINS1, SAP30BP, SH3TC2, HBA2, CRP, BCS1L, CLDN5, IFT122, HBA1, NF2, LYZ, F8, TWNK,
GALK2, AIF1, CAPN15, SETX, PSMD13, HADHA, CD6, DMXL2, HADHB, ATP1A4, NOTCH1, SBF2, TAC1, NEFL, VASN, CPA5, AP5Z1, SLC33A1, IFNA2, CD68, AGER, BCHE, PRX, MARCHF7, CCNA2,
SPAST, PHGDH, CTSA, PEX7, CST3, AAAS, ZFYVE27, ATP1B2, APOA2, AMPH, CXCL9, NBAS, CD1B, HFM1, ALAD, INPP5J, NIN, SPG21, IAPP, CD276, SLC25A15, CYREN, CINP, IL1RN, SIGLEC7,
LARS1, MMP9, MPO, ERLIN2, HCRT, HLA-C, TNXB, TF, PARP9, FCGR2B, SOX21, PDLIM2, ALPG, ALPP, ALPL, WAPL, RICTOR, IL2RA, PNKP, NF1, TNXA, NDUFB11, FGD4, CSGALNACT1, TRPM8,
OMD, SAA2, ICAM1, CRCP, REXO2, NRCAM, CXCL10, GGT1, AVP, PPT1, HLA-DQB3, BDNF, CBL, RBP4, AMPD2, EMP3, CCR2, C1QC, PRTN3, SKAP2, ACE, AMPD1, ZCCHC7, ASGR2, HSF1,
PLA2G1B, ATF3, PRNP, P2RY1, SEPTIN7, ASGR1, SERPINA2, LGALS7, HLA-DRB1, PMM2, KCNH6, ATP1A1, ALLC, WASHC5, XK, SV2A, TSKU, CNTF, CBLIF, MFAP2, REEP1, PDLIM5, S100B, ACAN, HSPG2,
BSCL2, SAA1, EPM2A, HLA-DQB1, POLG2, CYP27A1, ZFYVE26, RAB3GAP1, PSPH, APPL1, CNTN1, C4A, NPS, KLRD1, AFG3L2, DENND2B, HLA-DRB4, PMP2, CCL2, SOD2, ELP1, CLEC2A, MEIS1, PTGDS, CCR1,
GRM6, BIN3, ARHGEF1, CCL23, IHH, MAD2L2, UBE2K, BMP3, THEM4, DLAT, FBXW2, C5, GCH1, ZC3H12D, TBX1, PGRMC1, IRX2-DT, TAF8, GRM4, SLC1A2, RFX1, MUSK, DCD, PPARGC1B, RBFOX3,
APOA4, SNRPD1, GFAP, LRBA, KLHL27, SCGB3A1, NDUFS2, HHAT, CEBPD, HTN3, SELL, MMP3, MATK, OCLN, EDA, AKT3, CNOT2, GALE, NCF1C, SPTB, PTGS2, NCF1, ECE1, IL1A, KNTC1,
SUMF2, GRIN2A, IL17A, SZRD1, EPHA2, CBS, NHLRC1, GPC3, SNCB, C5AR1, FOXP3, CPN1, HP, HPR, PENK, ANKRD11, TOP3A, SPG7, GRM1, ADO, C1orf167, GAP43, LAX1, CD55, LY96,
DAXX, NPC1, NELFCD, GLG1, HLA-DPB1, NUMBL, SULT2B1, CLEC11A, RAET1E, SQLE, KLRB1, MRC1, BANK1, CLEC10A, GYPC, PNMA1, NEFH, KAT8, CDSN, MLLT3, PNMA2, MANBA, CCR5, HLA-DRB5, TNFRSF1A,
CLDN1, CTLA4, CD1D, CLDN7, VIT, RRM1, MSR1, UBIAD1, BLK, LAMA2, FYB1, EEA1, FCGRT, CTSH, MRPL49, CCL27, ASPN, TBX21, FCGR2A, TNFRSF13C, IDH2, CLU, CD83, TARDBP, ABO,
PIK3CG, KLRC1, CD46, FASLG, IDH1, TJP1, FAH, TGFB1, PRIMA1, APOD, HPRT1, HPD
